# cellular response to hydrogen peroxide

Organism: Candidozyma auris
Source: Gene Ontology annotations
Aspect: biological process
Evidence codes: IEA electronic annotation

Any process that results in a change in state or activity of a cell (in terms of movement, secretion, enzyme production, gene expression, etc.) as a result of a hydrogen peroxide (H2O2) stimulus.

Genes annotated directly (1):
- B9J08_003819: acts upstream of or within, IEA

Further genes annotated to more specific terms (3):
- B9J08_003442
- B9J08_002298
- B9J08_000645

Identifier: GO:0070301
Parent terms: is a cellular response to reactive oxygen species; is a response to hydrogen peroxide
Child terms with annotated genes: cellular detoxification of hydrogen peroxide (3)
